neurogenic-type arthrogryposis multiplex congenita-2
Danio rerio, Alliance of Genome Resources disease annotations

An arthrogryposis multiplex congenita that is characterized by congenital contractures at the elbows and knees, myopathy, absence of muscle spindles, congenital heart disease and spinal motor neuron depletion, and has material basis in autosomal recessive inheritance of homozygous mutation in the endoplasmic reticulum-golgi intermediate compartment protein 1 gene (ERGIC1) on chromosome region 5q35.

Identifier: DOID:0090124
Synonyms: AMC2; AMCN; AMC, neurogenic type; arthrogryposis multiplex congenita neurogenic type; neurogenic arthrogryposis multiplex congenita; neurogenic arthrogryposis multiplex congenita 2
Parent terms: is a arthrogryposis multiplex congenita
Evidence codes: IEA electronic annotation

Associated genes (1):
- ergic1 (endoplasmic reticulum-golgi intermediate compartment 1): implicated via orthology, IEA based on ERGIC1 (Hsa)
